Organism: Homo sapiens
Source: Enrichr library Tabula Sapiens
Set type: marker genes of a cell type
Resource: https://tabula-sapiens-portal.ds.czbiohub.org/

Genes (99):
- MT-ND4 (mitochondrially encoded NADH dehydrogenase 4)
- RPS27 (ribosomal protein S27)
- RPS25 (ribosomal protein S25)
- HLA-B (major histocompatibility complex, class I, B)
- RPS14 (ribosomal protein S14)
- S100A11 (S100 calcium binding protein A11)
- RPL6 (ribosomal protein L6)
- FOS (Fos proto-oncogene, AP-1 transcription factor subunit)
- RPL41 (ribosomal protein L41)
- RPL39 (ribosomal protein L39)
- RPL23A (ribosomal protein L23a)
- EIF1 (eukaryotic translation initiation factor 1)
- MT-ND3 (mitochondrially encoded NADH dehydrogenase 3)
- RPS29 (ribosomal protein S29)
- RPS19 (ribosomal protein S19)
- RPS8 (ribosomal protein S8)
- CD74 (CD74 molecule)
- RPS28 (ribosomal protein S28)
- MT-CYB (mitochondrially encoded cytochrome b)
- RPS23 (ribosomal protein S23)
- MT-ND5 (mitochondrially encoded NADH dehydrogenase 5)
- RPL18 (ribosomal protein L18)
- MT-ND2 (mitochondrially encoded NADH dehydrogenase 2)
- RPL28 (ribosomal protein L28)
- RPL13A (ribosomal protein L13a)
- RPL5 (ribosomal protein L5)
- RPS11 (ribosomal protein S11)
- RPL14 (ribosomal protein L14)
- RPS13 (ribosomal protein S13)
- RPL10A (ribosomal protein L10a)
- RPS4X (ribosomal protein S4 X-linked)
- RPL29 (ribosomal protein L29)
- RPS10 (ribosomal protein S10)
- RPLP1 (ribosomal protein lateral stalk subunit P1)
- RPL37A (ribosomal protein L37a)
- RPS21 (ribosomal protein S21)
- RPL36 (ribosomal protein L36)
- PTMA (prothymosin alpha)
- TYROBP (transmembrane immune signaling adaptor TYROBP)
- OAZ1 (ornithine decarboxylase antizyme 1)
- TXNIP (thioredoxin interacting protein)
- RPL27A (ribosomal protein L27a)
- RPS3 (ribosomal protein S3)
- RPL32 (ribosomal protein L32)
- B2M (beta-2-microglobulin)
- RPL18A (ribosomal protein L18a)
- CTSS (cathepsin S)
- HLA-DRA (major histocompatibility complex, class II, DR alpha)
- RPS27A (ribosomal protein S27a)
- TPT1 (tumor protein, translationally-controlled 1)
- S100A6 (S100 calcium binding protein A6)
- RPS15A (ribosomal protein S15a)
- RPS15 (ribosomal protein S15)
- RPS24 (ribosomal protein S24)
- RPL34 (ribosomal protein L34)
- NACA (nascent polypeptide associated complex subunit alpha)
- HBA2 (hemoglobin subunit alpha 2)
- CST3 (cystatin C)
- RPL30 (ribosomal protein L30)
- MT-CO2 (mitochondrially encoded cytochrome c oxidase II)
- RPL26 (ribosomal protein L26)
- MT-ND1 (mitochondrially encoded NADH dehydrogenase 1)
- EEF1A1 (eukaryotic translation elongation factor 1 alpha 1)
- RPLP2 (ribosomal protein lateral stalk subunit P2)
- RPL3 (ribosomal protein L3)
- RPS16 (ribosomal protein S16)
- YBX1 (Y-box binding protein 1)
- RPL15 (ribosomal protein L15)
- RPL21 (ribosomal protein L21)
- RPS9 (ribosomal protein S9)
- RPS7 (ribosomal protein S7)
- FTH1 (ferritin heavy chain 1)
- RPL19 (ribosomal protein L19)
- FCER1G (Fc epsilon receptor Ig)
- MT-ATP6 (mitochondrially encoded ATP synthase 6)
- MT-CO3 (mitochondrially encoded cytochrome c oxidase III)
- S100A9 (S100 calcium binding protein A9)
- UBA52 (ubiquitin A-52 residue ribosomal protein fusion product 1)
- H3-3A (H3.3 histone A)
- FAU (FAU ubiquitin like and ribosomal protein S30 fusion)
- TMSB4X (thymosin beta 4 X-linked)
- RPL12 (ribosomal protein L12)
- S100A4 (S100 calcium binding protein A4)
- RPL35A (ribosomal protein L35a)
- RPL37 (ribosomal protein L37)
- RPL9 (ribosomal protein L9)
- SH3BGRL3 (SH3 domain binding glutamate rich protein like 3)
- TMSB10 (thymosin beta 10)
- RPL38 (ribosomal protein L38)
- RPL8 (ribosomal protein L8)
- FTL (ferritin light chain)
- RPS2 (ribosomal protein S2)
- RPS3A (ribosomal protein S3A)
- RPS18 (ribosomal protein S18)
- AIF1 (allograft inflammatory factor 1)
- RPL11 (ribosomal protein L11)
- RPL7A (ribosomal protein L7a)
- MT-CO1 (mitochondrially encoded cytochrome c oxidase I)
- RPS6 (ribosomal protein S6)

Gene set: Blood-non-classical Monocyte
